Transcription factor: NAC073 (AT4G28500)
Species: Arabidopsis thaliana
Database: AGRIS AtRegNet

Confirmed direct targets, PMID 25533953 (5):
- CCoAOMT1 (S-adenosyl-L-methionine-dependent methyltransferases superfamily protein)
- KNAT7 (homeobox knotted-like protein)
- NAC083 (NAC domain containing protein 83)
- REV (Homeobox-leucine zipper family protein / lipid-binding START domain-containing protein)
- RIC2 (ROP-interactive CRIB motif-containing protein 2)

Confirmed direct targets, activated, PMID 25265867 (1):
VND7
